Organism: Homo sapiens
Source: KEA3, HIPPIE library
Content: binding partners from HIPPIE

Interacting proteins (8):
- ATP6V1A (ATPase H+ transporting V1 subunit A)
- ATP6V1B1 (ATPase H+ transporting V1 subunit B1)
- CDC73 (cell division cycle 73)
- ESR2 (estrogen receptor 2)
- GRB2 (growth factor receptor bound protein 2)
- HSP90AA1 (heat shock protein 90 alpha family class A member 1)
- HSP90AB1 (heat shock protein 90 alpha family class B member 1)
- RNF123 (ring finger protein 123)

Kinase: MYO3B (myosin IIIB)
